CD1E
Homo sapiens, Harmonizome dataset NURSA Protein-Protein Interactions

CD1e molecule. This gene encodes a member of the CD1 family of transmembrane glycoproteins, which are structurally related to the major histocompatibility complex (MHC) proteins and form heterodimers with beta-2-microglobulin. The CD1 proteins mediate the presentation of primarily lipid and glycolipid antigens of self or microbial origin to T cells. The human genome contains five CD1 family genes organized in a cluster on chromosome 1. The CD1 family members are thought to differ in their cellular localization and specificity for particular lipid ligands. The protein encoded by this gene localizes within Golgi compartments, endosomes, and lysosomes, and is cleaved into a stable soluble form. The soluble form is required for the intracellular processing of some glycolipids into a form that can be presented by other CD1 family members. Many alternatively spliced transcript variants encoding different isoforms have been described. Additional transcript variants have been found; however, their biological validity has not been determined. [provided by RefSeq, Jun 2010] (NCBI Entrez Gene Database, 913)

Link: http://www.ncbi.nlm.nih.gov/gene/913
Set type: interacting protein
Association: protein-protein associations by co-occurrence of proteins in complexes recovered using IP-MS
Measurement: protein complex by immuno-precipitation followed by mass spectrometry

Genes (1):
LOC100130283
